# bicellular tight junction (GO:0005923)

Organism: Danio rerio
Source: FishEnrichr library GO Cellular Component 2018
Set type: genes annotated to a Gene Ontology cellular component

Genes (17):
cldn15a, amotl2a, rab13, tjp1a, amot, epb41l5, tbcd, tjp3, amotl2b, cldnd, cdh5, f11r.1, cldng, amotl1, cxadr, popdc1, cldn15lb
